Organism: Homo sapiens
Source: DGIdb

Targets (22):
- MAPT (microtubule associated protein tau): DTC
- CYP2D6 (cytochrome P450 family 2 subfamily D member 6 (gene/pseudogene)): DTC
- DRD5 (dopamine receptor D5): agonist; GuideToPharmacology, TEND
- DRD3 (dopamine receptor D3): agonist; ChEMBL, GuideToPharmacology, TEND, TdgClinicalTrial
- HTR1A (5-hydroxytryptamine receptor 1A): agonist; GuideToPharmacology
- ADRA2B (adrenoceptor alpha 2B): inhibitor; GuideToPharmacology
- ADRA2C (adrenoceptor alpha 2C): inhibitor; GuideToPharmacology
- DRD4 (dopamine receptor D4): agonist; ChEMBL, GuideToPharmacology, TEND, TdgClinicalTrial
- HTR2A (5-hydroxytryptamine receptor 2A): inhibitor; GuideToPharmacology
- AR (androgen receptor): DTC
- TP53 (tumor protein p53): DTC
- DRD1 (dopamine receptor D1): agonist; GuideToPharmacology, TEND
- ADRA2A (adrenoceptor alpha 2A): agonist; GuideToPharmacology
- EHMT2 (euchromatic histone lysine methyltransferase 2): DTC
- HTR2B (5-hydroxytryptamine receptor 2B): inhibitor; GuideToPharmacology
- CALY (calcyon neuron specific vesicular protein): TEND
- TRPA1 (transient receptor potential cation channel subfamily A member 1): activator; GuideToPharmacology
- CYP1A2 (cytochrome P450 family 1 subfamily A member 2): DTC
- HSD17B10 (hydroxysteroid 17-beta dehydrogenase 10): DTC
- VDR (vitamin D receptor): DTC
- DRD2 (dopamine receptor D2): agonist; ChEMBL, GuideToPharmacology, TEND, TTD, TdgClinicalTrial
- HTR2C (5-hydroxytryptamine receptor 2C): inhibitor; GuideToPharmacology

Compound: APOMORPHINE
